Relations of Homo sapiens PWAR5 in curated interaction databases, through Pathway Commons

PWAR5 interacts with VIRMA (BioGRID) [PMID 29507755].